GO term: negative regulation of sensory perception of sweet taste
Species: Gallus gallus
Database: Gene Ontology annotations
Description: Any process that stops, prevents or reduces the frequency, rate or extent of sensory perception of sweet taste.
Identifier: GO:1904657
Synonyms: down regulation of sensory perception of sweet taste; down regulation of sweet taste perception; down-regulation of sensory perception of sweet taste; down-regulation of sweet taste perception; downregulation of sensory perception of sweet taste; downregulation of sweet taste perception
Parent terms: is a negative regulation of nervous system process; is a regulation of sensory perception of sweet taste
Regulates: negatively regulates sensory perception of sweet taste
Aspect: biological process
Evidence codes: IMP mutant phenotype

Genes annotated directly (1):
- RBP (riboflavin binding protein): involved in, IMP (part of sweet taste receptor activity; has participant UniProtKB:P02883; part of sweet taste receptor activity; has participant UniProtKB:P02881; part of sweet taste receptor activity) PMID:17167172
